Set: Thyrotoxicosis with or without goiter
Species: Homo sapiens
Database: Enrichr library PheWeb 2019
Set type: genes mapped to variants associated with a trait
Resource: http://pheweb.sph.umich.edu/

Genes (29):
DNAH5, FUT9, LHFPL6, ABHD5, TMEM47, SLC25A30, EIPR1, COL11A2, CTB-78H18.1, CAV1, IFTAP, TRIM9, WWOX, CYP4F11, LDLRAD3, NALCN, AJAP1, ADAMTS16, NHLRC3, CSMD1, HLA-DPB1, HDGFL1, EGFL6, GADD45A, CAPZA2,
FREM2, OLFM3, TRAV38-2DV8, MAGI2
